# Gold

Organism: Homo sapiens
Source: Harmonizome dataset CTD Gene-Chemical Interactions
Set type: chemical
Association: gene-chemical associations by manual literature curation
Measurement: association by literature curation

Genes (61):
- BAX (BCL2 associated X, apoptosis regulator)
- APRT (adenine phosphoribosyltransferase)
- IL1A (interleukin 1 alpha)
- CCL5 (C-C motif chemokine ligand 5)
- PKM (pyruvate kinase M1/2)
- GOT2 (glutamic-oxaloacetic transaminase 2)
- CYP1A1 (cytochrome P450 family 1 subfamily A member 1)
- PCBP1 (poly(rC) binding protein 1)
- CDKN1B (cyclin dependent kinase inhibitor 1B)
- IL6 (interleukin 6)
- ANXA5 (annexin A5)
- TPT1 (tumor protein, translationally-controlled 1)
- JUP (junction plakoglobin)
- TKT (transketolase)
- TXNRD1 (thioredoxin reductase 1)
- CXCL2 (C-X-C motif chemokine ligand 2)
- CYCS (cytochrome c, somatic)
- ATIC (5-aminoimidazole-4-carboxamide ribonucleotide formyltransferase/IMP cyclohydrolase)
- IGF1 (insulin like growth factor 1)
- ATP5F1B (ATP synthase F1 subunit beta)
- DRD3 (dopamine receptor D3)
- PRDX1 (peroxiredoxin 1)
- P4HB (prolyl 4-hydroxylase subunit beta)
- ACO2 (aconitase 2)
- ENO1 (enolase 1)
- SERPINH1 (serpin family H member 1)
- COL1A1 (collagen type I alpha 1 chain)
- SEPTIN8 (septin 8)
- IGF2 (insulin like growth factor 2)
- PARP1 (poly(ADP-ribose) polymerase 1)
- CASP3 (caspase 3)
- PSAT1 (phosphoserine aminotransferase 1)
- HSPA8 (heat shock protein family A (Hsp70) member 8)
- TUBA1A (tubulin alpha 1a)
- IL10 (interleukin 10)
- CCL7 (C-C motif chemokine ligand 7)
- CXCL10 (C-X-C motif chemokine ligand 10)
- CCT5 (chaperonin containing TCP1 subunit 5)
- GAPDH (glyceraldehyde-3-phosphate dehydrogenase)
- TXNDC5 (thioredoxin domain containing 5)
- USP5 (ubiquitin specific peptidase 5)
- IDH1 (isocitrate dehydrogenase (NADP(+)) 1)
- CSF3 (colony stimulating factor 3)
- VCL (vinculin)
- IGF1R (insulin like growth factor 1 receptor)
- HLA-B (major histocompatibility complex, class I, B)
- GSN (gelsolin)
- IL1B (interleukin 1 beta)
- TNF (tumor necrosis factor)
- PLIN3 (perilipin 3)
- UAP1L1 (UDP-N-acetylglucosamine pyrophosphorylase 1 like 1)
- CSF2 (colony stimulating factor 2)
- PPP2R1A (protein phosphatase 2 scaffold subunit Aalpha)
- EEF1D (eukaryotic translation elongation factor 1 delta)
- FKBP9 (FKBP prolyl isomerase 9)
- SLC25A24 (solute carrier family 25 member 24)
- EEF2 (eukaryotic translation elongation factor 2)
- LIF (LIF interleukin 6 family cytokine)
- CCL2 (C-C motif chemokine ligand 2)
- DRD4 (dopamine receptor D4)
- TUFM (Tu translation elongation factor, mitochondrial)

Link: http://ctdbase.org/detail.go?type=chem&acc=D006046
